Decreased Digestive Secretion MP:0000505
Mus musculus, Enrichr library MGI Mammalian Phenotype Level 4 2024

Set type: genes associated with a phenotype
Resource: http://www.informatics.jax.org/

Genes (13):
- Chrm3 (cholinergic receptor, muscarinic 3, cardiac)
- Chrm5 (cholinergic receptor, muscarinic 5)
- Clic5 (chloride intracellular channel 5)
- Cpe (carboxypeptidase E)
- Hrh2 (histamine receptor H2)
- Foxq1 (forkhead box Q1)
- Kcne2 (potassium voltage-gated channel, Isk-related subfamily, gene 2)
- Muc1 (mucin 1, transmembrane)
- Nos2 (nitric oxide synthase 2, inducible)
- Prkg2 (protein kinase, cGMP-dependent, type II)
- Ptgs1 (prostaglandin-endoperoxide synthase 1)
- Slc26a9 (solute carrier family 26, member 9)
- Sytl2 (synaptotagmin-like 2)
